rRNA pseudouridine synthesis
Canis lupus familiaris, Gene Ontology annotations

The intramolecular conversion of uridine to pseudouridine in an rRNA molecule.

Identifier: GO:0031118
Parent terms: is a rRNA modification; is a pseudouridine synthesis
Child terms with annotated genes: enzyme-directed rRNA pseudouridine synthesis (6)
Aspect: biological process
Evidence codes: IBA biological aspect of ancestor; IEA electronic annotation

Genes annotated directly (4):
- NHP2 (NHP2 ribonucleoprotein): involved in, IBA
- DKC1 (dyskerin pseudouridine synthase 1): involved in, IBA; IEA
- NOP10 (NOP10 ribonucleoprotein): involved in, IBA; IEA
- RPUSD4 (RNA pseudouridine synthase D4): involved in, IEA

Further genes annotated to more specific terms (4):
- RPUSD1 (RNA pseudouridine synthase domain containing 1)
- TSR3 (TSR3 ribosome maturation factor)
- RPUSD2 (RNA pseudouridine synthase domain containing 2)
- RPUSD3 (RNA pseudouridine synthase D3)
